glycerol-3-phosphate metabolic process
Homo sapiens, Harmonizome dataset GO Biological Process Annotations 2023

The chemical reactions and pathways involving glycerol-3-phosphate, a phosphoric monoester of glycerol. (Gene Ontology, GO_0006072)

Link: http://amigo.geneontology.org/amigo/term/GO_0006072
Set type: biological process
Association: gene-biological process associations from curated gene annotations
Measurement: association by literature curation

Genes (7):
- GPAM (glycerol-3-phosphate acyltransferase, mitochondrial)
- GCK (glucokinase)
- GK5 (glycerol kinase 5)
- GK3 (glycerol kinase 3)
- GPD1 (glycerol-3-phosphate dehydrogenase 1)
- GPAT2 (glycerol-3-phosphate acyltransferase 2, mitochondrial)
- GALK2 (galactokinase 2)
